Organism: Homo sapiens
Source: ChEA3 tissue library, breast
Content: genes co-expressed with the factor in samples of this tissue

Co-expressed genes (300):
RP11-566K19.12, TSGA13, CNDP1, RP11-347C12.3, CDH15, OR4R2P, CUX2P1, INSL3, CSDC2, OR4R1P, SLC17A6, FXYD6P3, GS1-541M1.2, IGLVV-66, RP11-185H22.1, IGLV3-2, PRSS27, RP11-70K10.2, RP4-555N2.4, AC062022.1, ANKK1, RP1-249C1.1, EEF1GP3, AC096582.8, RP11-156F23.2,
CR769776.3, RP11-307N16.7, SIGLEC31P, SEPTIN14P19, CICP20, HSH2D, TIMM9P3, CHST13, NDUFB4P9, RPL12P14, RP5-859I17.3, CICP27, ZNF402P, CYCSP23, CTD-2342I9.1, SLC20A1P2, ABCD1P3, UBTFL7, AC011998.2, OR2J1, AC114755.3, IGKV1OR2-11, IGKV1OR2-9, UGT1A11P, CTAGE16P,
AC006390.4, CICP1, CDC50CP, RP11-758M4.3, RP5-1046G13.2, RP1-172N19.1, FABP5P6, RP11-386I23.1, SLC5A10, TRPC6P1, NBPF7P, RP11-155N3.4, FAM166AP6, AC073135.8, CICP6, RPSAP67, RP13-77O11.11, OR6K5P, CTB-23I7.3, RP11-513D4.1, IGLVIV-66-1, ODF4, FAM74A4, FAM90A16, ADAD1P2,
OR1E2, MRPS16P1, RP11-510P12.1, RP6-149D17.1, BMP10, PHB1P20, AC009238.6, AC004129.7, SF3A3P2, RP11-81M19.3, RP1-263J7.2, PHB1P7, IMP3P2, PNLIPP1, RP6-166C19.22, OR5K4, RP3-344J20.3, WBP2P1, RP11-505K1.1, KIN, RP11-222O23.1, CLBA1, RP11-402L1.12, KCNB2, MTND3P2,
AMHR2, SRGNP1, AC018442.1, GMCL2, CTD-2108O9.4, RP1-321E8.4, AMD1P4, KCNH3, OR2L9P, B3GALNT1P1, RP11-231E6.3, ADH5P2, MTHFD2P5, CTD-2022H16.1, RP11-790J24.2, SLC20A1P3, RP11-583F24.7, RP11-592H6.3, RP5-905H7.10, EXD3, LYPD6B, SLC9B1P3, TPTE2P6, BTF3P15, NEPNP,
MAP2K6, PRAMEF35P, RPL35AP32, OR4D10, SSX8P, RP11-529A4.7, CLDN34, PAPLN, RP11-704M14.2, RP11-325K19.3, SCG5, FAM3B, AC092718.1, AC005730.2, RP11-989E6.13, RP11-674E16.1, RP11-399F4.1, SRPK2P1, RP11-403I13.10, RP11-766F14.2, RP3-382I10.3, IL25, AP000867.14, LYPLA2P3, TMCC1P1,
NOL4, RP11-776A13.2, RP11-794C22.2, HOMER2P2, RP11-265D19.8, RPL23AP52, OR4T1P, SLC9B1P4, RP11-528A4.3, AC005178.1, IGHVII-43-1D, CH17-13I23.1, RP13-228J13.9, GKN2, AC005741.2, DTNBP1, PDE6A, CTBP2P7, RP11-313C15.2, RP11-19J5.1, HES5, PRAMEF30P, SPIB, RPL7P49, RP4-799G3.2,
PDCL2, RPL12P31, MROH2A, DIAPH1, OR7E29P, OR10Q1, ST13P16, KIRREL2, ATXN3L, AC103563.2, RP11-466J24.1, CDRT15P2, RP11-723O4.6, HCG9P5, OR7E99P, CICP24, RP11-23J9.3, CTSLP8, FER1L6, FABP5P1, SGK2, HSPA8P13, RP11-321E2.7, MYL6P1, CTD-2060F24.1,
OOEP, IGBP1P4, AC079395.1, DCDC2B, PRPH2, RAB28P1, CICP9, RPL30P11, ELOCP33, CTD-2290C23.2, VDAC1P4, NTAN1P3, PNMA6B, FOXO1B, ANKS4B, MYCBPAP, RP11-553E24.1, RP11-401G5.1, KRT90P, TMEM82, RP11-640N20.6, EXTL3, KLHL17, RP11-548K12.8, SLC22A14,
RP11-83M16.4, TMEM132E, OR13Z2P, BCL2L12P1, RPL9P5, IGHV3OR15-7, TEKT5, ABI3, IL36A, ZNF320, AKAP17BP, KIFAP3, RP11-321E2.8, RP11-293B7.1, OR2W2P, TAS2R38, PDE1B, ARHGAP23P1, RP11-92C4.4, DNLZ, CTB-159G17.3, ARF4P2, GTF2IP11, CTD-2122P11.1, RP11-632K21.6,
TRIM51EP, CCL23, KRT18P18, RPS27P20, CYP4F12, LGALS9B, CTD-2651C21.3, BCL2L15, TLCD2, KCNK5, RP4-614C10.3, TMEM132C, BCAR1P1, YBX1P5, RP11-529A4.12, AKR1C6P, KRT19P2, TNNI3, RP11-480I12.9, OR5D15P, RP11-227H15.7, KPNA7, RP3-407E4.3, PRDM14, APOC4,
RP11-152C15.1, CD163L1, RP11-114H24.2, RP11-709A23.2, WNT9B, FAM90A14, HMGN1P15, OR13A1, SLC68A1, CDRT15L2, RPL35AP30, GOLGA2P6, HOGA1, FRG2KP, ABCD1P5, PRAMEF12, KRT19P4, RPL12P32, KCNK12, TMEM130, ATP5MGP7, PSMC1P12, PRAMEF13, RP11-111A24.2, KAAG1

Transcription factor: ZNF157 (zinc finger protein 157)
